Pathway: repaglinide pharmacokinetics pathway
Species: Rattus norvegicus
Database: Rat Genome Database Pathway Ontology annotations
Description: The pathway of processing - absorption, distribution, metabolism or elimination - of repaglinide. The drug is used as an inhibitor of ATP-dependent potassium channel. By blocking the channel it stimulates insulin secretion to lower blood glucose level. Genetic variations can result in changes in the availability of the drug.
Identifier: PW:0000726
Parent terms: is a anti-diabetic drug pathway
Evidence codes: ISO sequence orthology

Genes annotated directly (3):
- Cyp2c79 (cytochrome P450, family 2, subfamily c, polypeptide 79): ISO PMID:17253883
- Cyp3a2 (cytochrome P450, family 3, subfamily a, polypeptide 2): ISO PMID:17253883
- Slco1b2 (solute carrier organic anion transporter family member 1B2): ISO PMID:17253883
